Organism: Drosophila melanogaster
Source: Gene Ontology annotations
Aspect: biological process
Evidence codes: IBA biological aspect of ancestor; IEA electronic annotation

Genes annotated directly (2):
- fand (fandango): involved in, IBA
- CG8435 (uncharacterized protein): involved in, IEA

GO term: generation of catalytic spliceosome for first transesterification step
Formation of a catalytic spliceosome complex ready to perform the first splicing reaction. This occurs by an ATP-dependent conformational change of the pre-catalytic spliceosome.
Identifier: GO:0000349
Synonyms: formation of catalytic spliceosome for first transesterification step
Parent terms: is a protein-RNA complex assembly; part of spliceosomal conformational changes to generate catalytic conformation
